Organism: Homo sapiens
Source: Harmonizome dataset HPO Gene-Disease Associations
Set type: phenotype
Association: gene-phenotype associations by mapping disease genes to disease phenotypes
Measurement: association by data aggregation

Genes (27):
SMCHD1, TCAP, LYST, GDAP1, DNAJB2, HSPB1, SBF2, DES, AARS1, PRX, KIF1B, FHL1, RAB7A, MPZ, MFN2, EGR2, LRSAM1, HINT1, INF2, PMP22, KARS1, TTN, LMNA, NEFL, TRPV4,
LBR, CRYAB

Set: foot dorsiflexor weakness
Weakness of the muscles responsible for dorsiflexion of the foot, that is, of the movement of the toes towards the shin. The foot dorsiflexors include the tibialis anterior, the extensor hallucis longus, the extensor digitorum longus, and the peroneus tertius muscles. (Human Phenotype Ontology, HP_0009027)
Link: http://compbio.charite.de/hpoweb/showterm?id=HP:0009027
